regulation of lysosome size
Danio rerio, Gene Ontology annotations

Any process that modulates the size of a lysosome.

Identifier: GO:0062196
Parent terms: is a regulation of cellular component size
Aspect: biological process
Evidence codes: IMP mutant phenotype

Genes annotated directly (1):
- gpr137ba (G protein-coupled receptor 137Ba): acts upstream of or within, IMP PMID:31036939
